Organism: Caenorhabditis elegans
Source: WormBase anatomy annotations

Genes expressed here (48):
- acr-14 (AcetylCholine Receptor): WBPaper00025141
- add-1 (Adducin-related protein 1;Class II aldolase/adducin N-terminal domain-containing protein): WBPaper00040733
- avr-15 (Ig-like domain-containing protein;Neurotransmitter-gated ion-channel transmembrane domain-containing protein): WBPaper00002920 | enriched, WBPaper00061340; WBPaper00061651; WBPaper00065841
- cam-1 (Tyrosine-protein kinase receptor cam-1): WBPaper00003851; WBPaper00037046 | enriched, WBPaper00061340
- ceh-24 (Homeobox protein ceh-24): WBPaper00060123 | enriched, WBPaper00061340; WBPaper00061651
- ceh-27 (Homeobox domain-containing protein): WBPaper00060123 | enriched, WBPaper00061340; WBPaper00061651; WBPaper00065841
- ceh-32 (Homeobox protein ceh-32): WBPaper00060123 | enriched, WBPaper00061340; WBPaper00061651; WBPaper00065841
- ceh-44 (Homeobox protein cut-like ceh-44): WBPaper00060123 | enriched, WBPaper00061340
- ceh-48 (One cut domain family member): WBPaper00060123 | enriched, WBPaper00061340
- ceh-5 (Homeobox protein ceh-5): WBPaper00059932 | enriched, WBPaper00061340
- ckr-1 (G-protein coupled receptors family 1 profile domain-containing protein): WBPaper00062141; WBPaper00062494 | enriched, WBPaper00065841
- cwn-2 (Protein Wnt-2): WBPaper00037046
- dop-2 (Dopamine receptor 2): WBPaper00060815 | enriched, WBPaper00065841
- dsh-1 (DiSHevelled related): WBPaper00037046 | partial, WBPaper00053739
- exc-7 (RRM domain-containing protein): WBPaper00058767 | enriched, WBPaper00061340
- glr-1 (Glutamate receptor 1): WBPaper00060815 | enriched, WBPaper00061340
- glr-5 (GLutamate Receptor family (AMPA)): WBPaper00004567 | enriched, WBPaper00065841
- gpla-1 (Bursicon): WBPaper00065640 | enriched, WBPaper00061651; WBPaper00065841
- gplb-1 (Glycoprotein hormone subunit beta domain-containing protein): WBPaper00065640
- lim-4 (LIM/homeobox protein lim-4): WBPaper00003593
- lin-41 (Protein lin-41): WBPaper00061922
- madd-4 (Protein madd-4): WBPaper00040335 | enriched, WBPaper00061340; WBPaper00061651; WBPaper00065841
- mod-1 (Serotonin-gated chloride channel mod-1): WBPaper00041535 | enriched, WBPaper00065841
- msi-1 (RNA-binding protein Musashi homolog 1): WBPaper00045009
- myrf-2 (Myelin regulatory factor homolog 2, N-terminal): WBPaper00040986
- nhr-67 (Nuclear hormone receptor family member nhr-67): WBPaper00035106 | enriched, WBPaper00061340; WBPaper00061651; WBPaper00065841
- nmr-1 (LITAF domain-containing protein): WBPaper00060815 | enriched, WBPaper00065841
- npr-10 (G-protein coupled receptors family 1 profile domain-containing protein): WBPaper00061871
- ntr-2 (Nematocin receptor 2): WBPaper00041683; WBPaper00041684 | uncertain, WBPaper00041684
- odr-2 (Homolog of Odr-2 (Two);Protein quiver;Protein sleepless): WBPaper00004498 | enriched, WBPaper00061340; WBPaper00061651; WBPaper00065841
- pdf-1 (Pigment dispersing factor homolog pdf-1): WBPaper00035124
- pdfr-1 (Calcitonin receptor-like protein 1): WBPaper00031656; WBPaper00041718; WBPaper00060815
- rig-4 (Protein sidekick homolog): WBPaper00033047 | enriched, WBPaper00061340; WBPaper00065841
- rig-6 (Contactin rig-6): WBPaper00033047
- sax-3 (Protein sax-3): WBPaper00053739 | partial, WBPaper00053739
- ser-2 (G-protein coupled receptors family 1 profile domain-containing protein;Tyramine receptor Ser-2): WBPaper00060815 | enriched, WBPaper00061340; WBPaper00065841
- snf-11 (Transporter): WBPaper00024600; WBPaper00027352; WBPaper00050266 | enriched, WBPaper00061340; WBPaper00061651; WBPaper00065841
- sox-2 (HMG box domain-containing protein;Transcription factor sox-2): WBPaper00047042; WBPaper00048517 | enriched, WBPaper00061340; WBPaper00065841
- sqr-1 (G-protein coupled receptors family 1 profile domain-containing protein;Putative G-protein coupled receptor F59B2.13): WBPaper00002319
- srab-4 (Serpentine Receptor, class AB (Class A-like)): WBPaper00024667
- unc-25 (Glutamate decarboxylase;Glutamate decarboxylase 1): WBPaper00001759; WBPaper00003350; WBPaper00003619; 3 more | enriched, WBPaper00061340; WBPaper00061651; WBPaper00065841
- unc-46 (Lysosome-associated membrane glycoprotein 5): WBPaper00050266; WBPaper00060815 | enriched, WBPaper00061340; WBPaper00061651; WBPaper00065841
- unc-47 (Vesicular GABA transporter): WBPaper00002911; WBPaper00003619; WBPaper00050266 | enriched, WBPaper00061340; WBPaper00061651; WBPaper00065841
- unc-9 (Innexin;Innexin unc-9): WBPaper00034741 | enriched, WBPaper00065841
- vav-1 (Protein vav;Protein vav-1): WBPaper00046036
- wrk-1 (Ig-like domain-containing protein): WBPaper00033047
- zag-1 (Zinc finger E-box-binding homeobox protein zag-1): WBPaper00055360; WBPaper00060123
- zmp-2 (Matrix metalloproteinase-B): uncertain, WBPaper00036427

Genes expressed here: WBPaper00060123 (10):
ceh-58, ceh-82, ceh-100, ceh-30, ceh-39, ceh-88, ceh-21, ceh-38, ceh-41, ceh-74

Genes expressed here: enriched, WBPaper00061340; WBPaper00065841 (44):
acr-9, ahr-1, alr-1, B0198.2, B0563.1, C07E3.4, C53C11.5, cbp-2, cfz-2, daf-37, dop-3, EGAP1.1, eva-1, F14F9.5, F26A1.3, F36H9.7, F38B6.6, F55C12.4, F57C9.6, fkh-10, flp-5, fmi-1, fmil-1, frm-3, gopc-1,
hot-1, hot-8, K01F9.2, kal-1, lgc-52, lim-6, mig-39, nlp-71, nssp-42, nssp-84, pes-4, ptr-5, sol-2, sul-1, tre-3, vap-1, Y38H6A.5, Y6B3B.7, ZC15.10

Genes expressed here: enriched, WBPaper00061340 (222):
acp-1, acr-12, aha-1, ape-1, asm-2, asp-4, atat-2, atf-2, atln-2, B0222.15, B0250.18, B0511.2, blos-9, bris-1, C01G5.25, C05E11.3, C05G5.5, C11E4.6, C11H1.7, C13F10.5, C13G3.1, C14A11.5, C15H11.11, C18D1.2, C31H1.1,
C31H5.5, C32B5.18, C32B5.6, C32B5.7, C34E11.2, C36B1.11, C39F7.1, C40A11.4, C40H5.2, C44B11.6, C46H11.10, C54E10.6, cab-1, cal-4, calf-1, cank-26, cccp-1, ccdc-149, ccr-4, cdh-1, cdh-9, cdka-1, cgef-1, clc-7, clec-99,
cnd-1, coh-1, crml-1, D2005.6, dbl-1, del-8, dhrr-1, dhs-30, eat-16, enu-3.5, F11C1.7, F11C7.2, F14H3.4, F15G9.1, F16B12.1, F18A11.5, F21F3.6, F22F4.5, F25E5.16, F28E10.1, F32B4.5, F32D8.15, F36H1.11, F36H1.3, F38B6.3,
F38E1.6, F39B2.3, F40F8.1, F47G4.4, F48E3.6, F49H12.3, F53A2.1, F54E4.3, F56F10.2, F57H12.5, F59B8.1, far-1, fbxb-42, fbxb-43, fbxb-44, fbxb-74, fbxb-77, feh-1, flp-9, glna-3, glt-1, gogo-1, gpc-2, gpr-158, grd-4,
H09G03.1, hil-7, hinf-1, hlh-13, igcm-4, ina-1, ipla-3, jnk-1, K02E10.5, K08E7.6, K10C8.4, klu-1, kmo-2, kri-1, lelo-3, lgx-1, lim-7, lin-2, lon-2, lron-11, lron-13, M05D6.3, M117.1, M176.5, M60.6,
M7.8, mab-20, mec-7, mig-10, mig-13, mina-1, mps-2, nlp-10, nlp-35, nlp-57, nlp-64, nlr-1, nmtn-1, nrx-1, nssp-56, nssp-6, nssp-60, parg-2, pct-1, pdxk-1, pghm-1, pmp-3, pqe-1, R01H2.7, R04B3.2,
rab-19, rab-3, rab-37, rabi-1, rcq-5, rgs-6, ric-19, rsf-1, sbt-1, scl-1, scl-2, scl-3, sdz-10, slc-17.1, snap-1, sng-1, soap-1, spe-12, spig-12, srh-125, ssq-1, str-144, str-249, syd-1, syd-9,
T02E1.8, T04A8.18, T04F8.9, T06F4.1, T10B5.4, T14B4.8, T23D8.3, T23F6.3, T24B8.4, T24D5.2, T28D6.4, tbc-18, tbc-7, tiam-1, trpa-2, tsp-20, tsp-7, tspo-1, ttr-3, twk-7, ubh-2, uev-1, ugt-50, unc-1, unc-104,
unc-16, unc-41, unc-79, W01A11.7, W01C8.5, Y106G6G.2, Y32H12A.6, Y37E11AL.2, Y47H10A.4, Y50E8A.5, Y51H4A.1, Y54E10BL.3, Y59C2A.1, Y64G10A.7, Y69A2AR.1, Y73F8A.5, ZC443.2, ZC443.4, ZK1067.4, ZK1290.14, ZK287.1, zmp-5

Genes expressed here: enriched, WBPaper00061340; WBPaper00061651; WBPaper00065841 (10):
egl-21, F13E9.11, F13H10.1, iglr-3, jkk-1, kpc-1, lev-1, M70.3, ser-7, shw-1

Genes expressed here: enriched, WBPaper00061340; WBPaper00061651 (4):
AH9.6, nrsn-1, pgal-1, tpan-1

Genes expressed here: enriched, WBPaper00061651 (15):
- magi-1 (Guanylate kinase;Membrane-associated guanylate kinase, WW and PDZ domain-containing protein 2;PDZ domain-containing protein)
- unc-54 (Myosin-4)
- T14B4.9 (Core-2/I-Branching enzyme)
- T13A10.64 (uncharacterized protein)
- cle-1 (Collagen alpha-1(XVIII) chain;Endostatin domain-containing protein;Fibronectin type-III domain-containing protein)
- unc-58 (Potassium channel domain-containing protein;Uncoordinated protein 58)
- F27B3.6 (uncharacterized protein)
- tent-5 (polynucleotide adenylyltransferase)
- ctc-1
- MTCE.33
- zyx-1 (Zyxin)
- ctc-2
- his-37 (Histone H4)
- kcc-2 (K+/Cl-Cotransporter)
- ctc-3

Genes expressed here: enriched, WBPaper00061651; WBPaper00065841 (24):
- agr-1 (Agrin)
- B0563.6 (G-protein coupled receptors family 1 profile domain-containing protein;putative G-protein coupled receptor B0563.6)
- C17E4.10 (PRKC apoptosis WT1 regulator protein)
- C17F4.8 (BTB domain-containing protein)
- C17H12.12 (BTB domain-containing protein)
- C34F11.5 (Tyrosine-protein kinase)
- cpx-1 (Putative complexin-1)
- F47D12.3 (BTB/POZ domain-containing protein)
- flp-24 (VPSAGDMMVRF-amide)
- gst-1 (Glutathione S-transferase P)
- ham-1 (Stork-head box protein ham-1)
- ins-13 (INSulin related)
- lim-9 (LIM domain protein;LIM zinc-binding domain-containing protein;Protein espinas)
- magu-2 (MAGUK p55 subfamily member 5)
- nep-21 (Neprilysin-2;Neprilysin-21)
- nlp-41 (Neuropeptide-Like Protein)
- nlp-52 (Neuropeptide-Like Protein)
- nmy-3 (Myosin motor domain-containing protein)
- nssp-12 (Neuropeptide-Like Protein)
- nssp-19 (Neuropeptide-Like Protein)
- T10E9.5 (Serpentine Receptor, class Z)
- T20B3.14 (Neuropeptide-Like Protein)
- unc-32 (V-type proton ATPase 116 kDa subunit a 1)
- ZC449.4 (Ac108)

Genes expressed here: enriched, WBPaper00065841 (214):
ace-3, acox-1.5, acr-23, acr-6, acy-3, appg-1, B0034.5, B0041.11, best-23, C01C4.3, C01G10.6, C05B5.4, C05D10.4, C06E7.2, C07C7.1, C09E7.10, C16B8.2, C17F4.11, C17H12.3, C40H1.8, C42D4.13, C45G9.8, C48B4.13, C50D2.6, C53C11.2,
C54G4.5, cah-2, cah-3, ceh-62, cest-26, ckr-2, cnnm-3, col-186, col-83, col-99, ctdh-1, cyp-33C2, D1005.6, D1022.9, dbd-14, dct-19, deg-3, DH11.5, dhc-3, dhs-17, die-1, dmsr-3, dmsr-4, dmsr-7, drn-1,
droe-4, dyc-1, E01G6.1, eat-20, egl-36, ensh-1, F02A9.1, F02A9.7, F07G6.10, F09B9.5, F14D7.4, F14F9.8, F15D4.4, F15G9.6, F16C3.1, F18E2.15, F18E9.1, F31A3.5, F31D5.6, F35C8.9, F35D11.1, F36G3.3, F38G1.3, F40A3.6, F45E12.6,
F46F3.3, F49E10.4, F52H2.3, F53B3.5, F54E4.4, F55C10.5, F57B1.5, F59G1.4, flp-11, flp-16, flp-21, flp-7, frpr-15, frpr-3, frpr-5, gar-1, gar-2, gar-3, gbb-2, gcy-29, glb-11, glc-4, gmap-2, gmeb-2, gnrr-5,
gpa-14, gpa-2, gpa-4, H01G02.3, H09F14.1, hic-1, hot-7, igcm-2, ilys-4, irk-2, K01A6.6, K06A4.2, K07C11.8, K07D4.4, K11E4.6, kcnl-2, kcnl-4, kle-2, lgc-27, lgc-4, lgc-54, lgc-55, lip-1, M05D6.8, M142.5,
mct-6, mgl-1, mgl-3, molo-1, mtcl-1, myo-6, nep-26, nhr-116, nhr-6, nhr-71, nlp-11, nlp-40, nlp-67, nlp-78, nlp-81, npr-29, npr-40, npr-7, nssp-11, nssp-50, nssp-64, nuc-1, osta-2, qui-1, R10H10.4,
R12A1.3, rga-6, ric-7, scm-1, ser-3, ser-6, siss-1, slt-1, smvt-1, snf-1, sol-1, sre-3, sre-6, srh-142, srh-46, srlf-5, srw-94, srx-17, srx-41, str-15, sup-12, T01B10.5, T02E9.5, T04B2.3, T05H10.1,
T05H4.3, T07A9.12, T10B5.10, T10E9.4, T12A7.2, T13H5.1, T14G8.4, T16A9.5, T19D7.5, T25B6.4, T25B9.3, T28C12.5, tkr-1, ttc-39B, twk-11, twk-29, vab-1, VB0395L.1, vps-54, W05G11.8, Y10G11A.1, Y116A8C.44, Y116A8C.465, Y119D3B.10, Y11D7A.1,
Y13C8A.4, Y37E11AL.1, Y37E11AL.15, Y37F4.7, Y39E4A.1, Y44A6D.6, Y47A7.2, Y57G11C.46, Y62H9A.14, Y77E11A.12, ZC15.5, ZK131.11, ZK742.6, ZK813.4

Structure: RMEV
Ring motor neuron
Identifier: WBbt:0005021
Parent terms: is a RME; is a head neuron
